Relations of Homo sapiens ZBTB11 in MSigDB transcription factor motif sets, through Pathway Commons

ZBTB11 has its expression controlled by ATF2; ATF3; CREB1; DDIT3; E4F1; ELK1; ETS1; FOXN1; GABPA; GABPB1; GABPB2; JUN; MEIS1; MYC; PAX4; RELA; SP1; STAT3; YY1.